dendrite terminus
Canis lupus familiaris, Gene Ontology annotations

A structure at the distal end of a dendrite adapted to carry out a specific function, e.g. dendriole.

Identifier: GO:0044292
Synonyms: dendrite terminal; terminal specialization of a dendrite
Parent terms: is a cellular anatomical structure; part of dendrite
Child terms with annotated genes: dendriole (1); dendritic growth cone (3); dendritic knob (1)
Aspect: cellular component
Evidence codes: IBA biological aspect of ancestor; IEA electronic annotation

Genes annotated directly (4):
- IFT57 (intraflagellar transport 57): located in, IEA
- SLC32A1 (solute carrier family 32 member 1): is active in, IBA | located in, IEA
- IFT20 (intraflagellar transport 20): located in, IEA
- GPR179 (G protein-coupled receptor 179): located in, IEA

Further genes annotated to more specific terms (5):
- CALB2 (calbindin 2)
- COBL (cordon-bleu WH2 repeat protein)
- TRPC2 (transient receptor potential cation channel subfamily C member 2)
- TAOK2 (TAO kinase 2)
- HSP90AA1 (heat shock protein 90 alpha family class A member 1)
